absent lymphocyte
Mus musculus (genes given as human orthologs), Harmonizome dataset MPO Gene-Phenotype Associations

absence of the cells involved in adaptive immune reactions of the body in most inflammatory and autoimmune diseases, including B cells, T cells and natural killer cells (Mammalian Phenotype Ontology, MP_0000726)

Link: http://www.informatics.jax.org/searches/Phat.cgi?id=MP:0000726
Set type: phenotype
Association: gene-phenotype associations from phenotyping studies of knockout mice
Measurement: association by various assays depending on phenotype

Genes (68):
- IL7R (interleukin 7 receptor)
- TNF (tumor necrosis factor)
- CD79A (CD79a molecule)
- DCLRE1C (DNA cross-link repair 1C)
- BLNK (B cell linker)
- PIK3CD (phosphatidylinositol-4,5-bisphosphate 3-kinase catalytic subunit delta)
- ITPKB (inositol-trisphosphate 3-kinase B)
- CD3E (CD3 epsilon subunit of T-cell receptor complex)
- TCF3 (transcription factor 3)
- TBX21 (T-box transcription factor 21)
- JAK3 (Janus kinase 3)
- IL17A (interleukin 17A)
- NFKBID (NFKB inhibitor delta)
- RAG1 (recombination activating 1)
- BATF (basic leucine zipper ATF-like transcription factor)
- CD79B (CD79b molecule)
- CD40 (CD40 molecule)
- BCL11B (BCL11 transcription factor B)
- PRKDC (protein kinase, DNA-activated, catalytic subunit)
- CD4 (CD4 molecule)
- XRCC5 (X-ray repair cross complementing 5)
- ZAP70 (zeta chain of T cell receptor associated protein kinase 70)
- LYST (lysosomal trafficking regulator)
- SYK (spleen associated tyrosine kinase)
- PAX5 (paired box 5)
- TNFRSF13C (TNF receptor superfamily member 13C)
- DOCK8 (dedicator of cytokinesis 8)
- IL2RG (interleukin 2 receptor subunit gamma)
- TCF12 (transcription factor 12)
- CD22 (CD22 molecule)
- IL15 (interleukin 15)
- CD247 (CD247 molecule)
- FOXN1 (forkhead box N1)
- XRCC6 (X-ray repair cross complementing 6)
- GON4L (gon-4 like)
- PIK3AP1 (phosphoinositide-3-kinase adaptor protein 1)
- PTPRC (protein tyrosine phosphatase receptor type C)
- BCL11A (BCL11 transcription factor A)
- BTK (Bruton tyrosine kinase)
- PGM3 (phosphoglucomutase 3)
- CYCS (cytochrome c, somatic)
- IGHM (immunoglobulin heavy constant mu)
- LAT (linker for activation of T cells)
- EBF1 (EBF transcription factor 1)
- IKZF1 (IKAROS family zinc finger 1)
- ID2 (inhibitor of DNA binding 2)
- IL6 (interleukin 6)
- NKX2-3 (NK2 homeobox 3)
- FNIP1 (folliculin interacting protein 1)
- ZEB1 (zinc finger E-box binding homeobox 1)
- IL17F (interleukin 17F)
- SPI1 (Spi-1 proto-oncogene)
- IGHG1 (immunoglobulin heavy constant gamma 1 (G1m marker))
- LTA (lymphotoxin alpha)
- FOXP3 (forkhead box P3)
- BACH2 (BACH transcriptional regulator 2)
- SOX4 (SRY-box transcription factor 4)
- CREBBP (CREB binding lysine acetyltransferase)
- ATP11C (ATPase phospholipid transporting 11C (ATP11C blood group))
- LTBR (lymphotoxin beta receptor)
- SH2D1A (SH2 domain containing 1A)
- ETS1 (ETS proto-oncogene 1, transcription factor)
- RAG2 (recombination activating 2)
- PRDM1 (PR/SET domain 1)
- CARD11 (caspase recruitment domain family member 11)
- IRF4 (interferon regulatory factor 4)
- MALT1 (MALT1 paracaspase)
- LTB (lymphotoxin beta)
